Organism: Mus musculus
Source: miEAA, NPInter precursor

microRNAs (3):
mmu-mir-27a, mmu-mir-27b, mmu-mir-455

microRNA set: NONMMUG040252
